Organism: Homo sapiens
Source: Enrichr library Rummagene signatures
Set type: gene sets mined from supplementary tables of open-access papers
Resource: https://rummagene.com/

Labelled up (389):
ABCA7, ABCB11, ABCC1, ABCC6, ACOX2, ACTA2, ACVR1, ACVR1C, ADAM23, ADCY1, ADGRE1, AGRN, AIM2, ALDH1L1, ALOX5, ALOX5AP, ANKRD31, ANPEP, ANXA1, ANXA2, ANXA2P2, ANXA3, APOL1, APOL2, ARAP3,
ARHGAP31, ARRB1, ASB2, ASB4, ASGR2, ATP8A1, ATP8B4, BACH2, BBOX1, BCL2A1, BMERB1, BPI, BTBD19, BTBD2, BTG2, C1RL, C3AR1, CA2, CABLES1, CAMK1, CAPG, CARD10, CARMIL1, CCDC92, CCL15,
CCL2, CCL20, CCL23, CCNA1, CCND1, CCNJL, CCR1, CCR5, CD300C, CD52, CD63, CD82, CDCP1, CDK6, CEP20, CGNL1, CHI3L1, CHPF, CHRNA6, CITED4, CLEC4D, CLEC5A, CLEC7A, CLIP2, CNTNAP3,
CNTNAP3B, CNTNAP3C, CPA6, CPEB2, CR1, CR1L, CRIM1, CRYL1, CSF2RB, CST3, CTSD, CUEDC1, CXCL10, CYB561, CYBB, CYP17A1, CYP2B6, CYP4V2, CYSLTR2, CYTH4, CYTIP, DAB2, DAPK2, DENND2B, DHRS9,
DLG3, DNAJC5B, DOCK10, DOCK5, DOCK9, DPM3, DPYD, DRAM1, DSP, DUSP1, DUSP4, EBF4, ELAPOR2, EML5, EMP1, ENC1, ENTPD1, EPAS1, EPX, ERFE, ERICH2, ERMN, EVI5L, F2R, F3,
F5, FAM20C, FBP1, FCGR2A, FCGR2B, FCGR2C, FCRLB, FERMT2, FGR, FLNA, FLOT1, FN1, FOS, FOXD1, FRY, FURIN, G6PD, GAA, GAL, GAS7, GATA1, GATA6, GBP1, GBP2, GBP3,
GGT5, GLIS3, GLUL, GNG2, GPNMB, GPR132, GPR153, GPRC5C, GPRIN1, GPSM1, GREB1, GRINA, GTF2IRD2, GTF2IRD2B, H1-2, H2AC4, H2AC8, H2BC11, H2BC13, H2BC5, HABP4, HACD1, HCK, HDC, HEG1,
HES1, HEXB, HMOX1, HNMT, HOMER3, HRH4, HS6ST3, HSPB1, HYDIN, IER3, IFIT2, IKZF3, IL15RA, IL17D, IL22RA2, IL33R, IL5RA, IQSEC1, IRF2BPL, IRF7, ITGAX, ITGB2, KATNAL2, KCNE3, KCNJ15,
KCNK6, KDELR3, KIF13A, KIFC3, KL, KLHL13, KLHL4, KRCC1, KRT8, LAMP5, LFNG, LGALS1, LIF, LMNA, LPAR5, LRG1, LST1, LTBP1, LYZ, MAGEH1, MAML2, MAMLD1, MAP3K6, MAP3K8, MAPK8IP2,
MARF1, MAST4, MCC, MCEMP1, MGAM, MIB2, MMP15, MMP2, MMP9, MNDA, MOB3B, MSRB2, MYBL1, MYH11, MYLK4, MYO10, MYO3B, NAALADL2, NACC2, NATD1, NCF1, NCF1B, NCF1C, NCF2, NCF4,
NDE1, NHSL2, NHSL3, NIBAN3, NINL, NKD1, NMT2, NOMO1, NOMO2, NOMO3, NPTXR, NR4A3, NTN1, OLIG1, OLIG2, PAX2, PCSK6, PDE4B, PECAM1, PHLDA2, PIK3R5, PIK3R6, PJA1, PLA2G2C, PLCB1,
POPDC3, PPARG, PPP1R3B, PRG2, PRG3, PRKAR2B, PRKCE, PRSS12, PTAFR, PTCH1, PTPN21, PTPRF, PYHIN1, PYROXD2, RAB37, RASGRP3, RASGRP4, RASL10B, RBM20, RCBTB2, RCSD1, RETREG1, RHOBTB1, RIPOR2, RNASE2,
RNASE3, RNASE4, RTL5, RWDD2B, S100A4, S100A6, S100A8, S100A9, SAT1, SCG2, SCRT2, SDC2, SEC24D, SELL, SERPINA1, SERPINB2, SERPINF2, SERPINI1, SGK1, SHROOM1, SIX5, SLAMF8, SLC14A1, SLC1A1, SLC30A3,
SLC51A, SLC67A1, SLC6A8, SLC9A2, SLFN5, SMAD6, SORBS3, SORCS2, SPATC1L, SPECC1, SPRY4, SPSB1, SRGN, SSPN, ST18, STOX2, STXBP1, SUCNR1, SYTL3, TASL, TBC1D16, TBX2, TBXAS1, TGFA, TGM3,
TIMP1, TIMP2, TIPE3, TLN2, TLR1, TM6SF1, TMEM107, TMEM150A, TMEM158, TMEM263, TMEM38A, TMEM71, TMSB4X, TNFAIP2, TNFSF14, TP53I11, TP63, TPM4, TPRG1, TRAT1, TRPS1, TSPAN7, TST, TUBB2A, TYMP,
TYROBP, UACA, UBXN10, UPB1, UPK3A, UPP1, USP18, USP41P, UST, XK, ZBTB46, ZC3H6, ZMAT1, ZSWIM5

Gene list: PMC9614539-2021 279889 PAOLILLO TABS1 SUPPL.xlsx-DNR-R UP-genes
Study: PMC9614539
